# solute:proton symporter activity

Organism: Pseudomonas aeruginosa PAO1
Source: Gene Ontology annotations
Aspect: molecular function
Evidence codes: IBA biological aspect of ancestor

Enables the transfer of a solute or solutes from one side of a membrane to the other according to the reaction: solute(out) + H+(out) = solute(in) + H+(in).

Genes annotated directly (1):
- lldP (L-lactate permease): enables, IBA

Further genes annotated to more specific terms (9):
dctA fruA gltP mucK PA0119 PA0846 PA1682 PA2068 PA5291

Identifier: GO:0015295
Synonyms: solute:hydrogen symporter activity
Parent terms: is a proton transmembrane transporter activity; is a solute:monoatomic cation symporter activity
Child terms with annotated genes: amino acid:proton symporter activity (1); carbohydrate:proton symporter activity (3); sulfate:proton symporter activity (1); malate:proton symporter activity (2); 3-hydroxyphenyl propionate:proton symporter activity (1); quaternary ammonium group:proton symporter activity (1)
